Organism: Homo sapiens
Source: DSigDB
Evidence: text mining of abstracts

Genes named with it (4):
- CYGB (cytoglobin): PMID 19562511, 24790817, 23376975, 23089684, 20121287
- CYP2C8 (cytochrome P450 family 2 subfamily C member 8): PMID 22409277, 22252093, 24956252, 24956252, 23651023, 24297344
- F9 (coagulation factor IX): PMID 20657677, 24072689, 23530987, 22541030, 20460350, 22820359
- PRSS53 (serine protease 53): PMID 22409277, 20581661, 22252093, 24956252, 21747589, 21811894

Compound: ACENOCOUMAROL
